# paranoid schizophrenia

Organism: Caenorhabditis elegans
Source: Alliance of Genome Resources disease annotations
Evidence codes: IEA electronic annotation

A schizophrenia characterized by delusions or auditory hallucinations of persecution or being plotted against without thought disorder, disorganized behavior, or affective flattening.

Associated genes (3):
- kcnl-2 (Calmodulin-binding domain-containing protein): implicated via orthology, IEA based on KCNN3 (Hsa)
- vab-3 (Paired box protein 6 homolog): implicated via orthology, IEA based on PAX6 (Hsa)
- hsp-1 (Heat shock protein hsp-1): implicated via orthology, IEA based on HSPA1A (Hsa)

Identifier: DOID:1229
Synonyms: chronic paranoid schizophrenia; paranoid schizophrenias; paranoid type schizophrenia; paranoid type schizophrenia subchronic state; paraphrenia - late; paraphrenic schizophrenia
Parent terms: is a schizophrenia
